Organism: Caenorhabditis elegans
Source: WormEnrichr library GO Biological Process AutoRIF Predicted zscore
Set type: genes predicted for the term from their co-expression with genes already linked to it

Genes (200):
Y14H12B.2, wago-1, cpb-3, ZK616.5, bath-42, plk-1, fbxa-170, glp-1, fem-3, T05F1.2, cdk-1, sup-17, daf-18, picc-1, spat-1, F26G5.1, dsb-2, T22D1.5, F52B5.2, gtf-2H2C, scc-1, act-2, H04D03.2, rga-3, ZC53.1,
sgo-1, lex-1, efl-1, gld-3, F14H3.5, F23D12.2, F26A1.1, wapl-1, orc-1, gon-4, air-1, gon-14, ced-2, C50B6.3, T13F2.6, ran-1, fem-2, F40F8.11, F48A11.4, pos-1, meg-3, hsr-9, ari-1.4, set-24, R05H10.3,
samp-1, Y106G6H.6, trcs-1, snpc-4, ergo-1, lag-1, ced-9, sumv-1, spd-2, deps-1, nasp-2, tcab-1, arle-14, ifet-1, pie-1, icp-1, rif-1.1, rfc-3, T12G3.6, pig-1, mre-11, mei-1, puf-7, dut-1, puf-6,
nyn-2, D1007.8, snpc-1.2, prom-1, F10E9.3, tdpt-1, tbp-1, mes-1, mcm-7, W03C9.2, egg-3, psf-3, F41G3.6, C50E3.5, rmh-1, nemp-1, mina-1, vps-39, T19H12.2, bath-41, zen-4, dnsn-1, B0205.1, ints-7, mrg-1,
ccep-97, mip-2, puf-5, rpb-3, orc-4, W06B4.1, lin-54, rae-1, zyg-11, chk-1, ani-1, oops-1, jhdm-1, rcor-1, spn-4, hil-4, mig-5, rad-51, inx-14, marc-3, usp-46, K07A1.17, fbxa-206, skr-17, pold-1,
mex-6, npp-10, hil-5, cdc-25.1, pgap-1, Y50D4C.6, mcm-4, cyb-1, cpna-3, tim-1, cyb-2.2, meg-4, dvc-1, drsh-1, C16C8.12, pph-4.2, meg-1, Y37E11AL.3, hrpk-2, meg-2, gln-6, mex-1, mex-5, wee-1.3, mbtr-1,
pcn-1, zif-1, egc-2, fsn-1, unc-59, ulp-2, cyb-2.1, hira-1, mcm-3, npp-19, T09B9.1, dscc-1, bath-2, sna-2, K09E3.7, gpd-1, npp-18, F14D7.2, ctf-4, H31G24.3, eri-1, hrpf-2, wdr-5.3, F46B6.5, tsp-12,
ekl-5, D2030.8, hop-1, lotr-1, mes-4, trcs-2, Y119C1A.1, usip-1, mcm-10, C08F8.3, inx-22, isw-1, T24D1.2, F07H5.10, cyk-4, F56F11.4, brf-1, gras-1, Y43E12A.3, sun-1, C49F5.6, mip-1, ztf-8, C13G5.2, bath-30

Gene list: meiosis II (GO:0007135)
